# embryonic/larval spiracular tracheal branch 10

Organism: Drosophila melanogaster
Source: FlyBase phenotype annotations (phenotypic class, or the anatomical structure affected)

Embryonic/larval trachea that is the part of the dorsal longitudinal trunk and that runs from its branch point with transverse connective 10 to the spiracular chamber of the posterior spiracle.

Genes whose perturbation gives this phenotype (1):
- arm (armadillo): arm<4> PMID:12086463

Identifier: FBbt:00000313
Synonyms: SB10
Parent terms: is a embryonic/larval spiracular tracheal branch; is a larval tracheal branch of Tr10
